Organism: Macaca mulatta
Source: Gene Ontology annotations
Aspect: molecular function
Evidence codes: IBA biological aspect of ancestor; IEA electronic annotation

Genes annotated directly (3):
- CBX2 (chromobox 2): enables, IBA; IEA
- HDGFL2 (HDGF like 2): enables, IEA; IBA
- MPHOSPH8 (M-phase phosphoprotein 8): enables, IBA; IEA

Genes annotated directly: enables, IEA (15):
- A0A5F8AB41
- ATRX (ATRX chromatin remodeler)
- BRD3 (bromodomain containing 3)
- CBX1 (chromobox 1)
- CBX3 (chromobox 3)
- CBX5 (chromobox 5)
- CDYL2 (chromodomain Y like 2)
- HLTF (helicase like transcription factor)
- LOC695847 (chromobox protein homolog 3-like)
- PHF13 (PHD finger protein 13)
- SUV39H2 (SUV39H2 histone lysine methyltransferase)
- SUZ12 (SUZ12 polycomb repressive complex 2 subunit)
- TNRC18 (trinucleotide repeat containing 18)
- UHRF1 (ubiquitin like with PHD and ring finger domains 1)
- UHRF2 (ubiquitin like with PHD and ring finger domains 2)

Genes annotated directly: enables, IBA (5):
- COX14 (cytochrome c oxidase assembly factor COX14)
- CDYL (chromodomain Y like)
- LOC106995435 (testis-specific chromodomain protein Y 2-like)
- DPPA3 (developmental pluripotency associated 3)
- CDY (chromodomain protein, Y-linked)

GO term: histone H3K9me2/3 reader activity
A histone reader that recognizes a histone H3 trimethylated at lysine 9. In some organisms, there is only H3K9me2, not H3K9me3, but this modification is recognized by homologous readers.
Identifier: GO:0062072
Parent terms: is a histone H3 reader activity
